# L-serine metabolic process

Organism: Dictyostelium discoideum
Source: Gene Ontology annotations
Aspect: biological process
Evidence codes: IDA direct assay

The chemical reactions and pathways involving L-serine, the L-enantiomer of serine, i.e. (2S)-2-amino-3-hydroxypropanoic acid.

Genes annotated directly (1):
- srr (serine racemase): involved in, IDA PMID:22311068

Further genes annotated to more specific terms (6):
- sds (L-serine ammonia-lyase)
- DDB_G0277245 (serine/threonine dehydratase)
- serA (3-phosphoglycerate dehydrogenase)
- serC (phosphoserine aminotransferase)
- serB (phosphoserine phosphatase)
- lpd (dihydrolipoamide dehydrogenase)

Identifier: GO:0006563
Synonyms: L-serine metabolism
Parent terms: is a proteinogenic amino acid metabolic process
Child terms with annotated genes: L-serine biosynthetic process (4); L-serine catabolic process (3)
